bisphosphoglycerate 3-phosphatase activity
Bos taurus, Gene Ontology annotations

Catalysis of the reaction: (2R)-2,3-bisphosphoglycerate + H2O = (2R)-2-phosphoglycerate + phosphate.

Identifier: GO:0034417
Parent terms: is a phosphatase activity
Aspect: molecular function
Evidence codes: IEA electronic annotation

Genes annotated directly (1):
- MINPP1 (multiple inositol-polyphosphate phosphatase 1): enables, IEA
